Organism: Homo sapiens
Source: Enrichr library Cancer Cell Line Encyclopedia
Set type: genes highly expressed in a cancer cell line relative to other lines
Resource: https://portals.broadinstitute.org/ccle/home

Genes (32):
- PSG11 (pregnancy specific beta-1-glycoprotein 11)
- PORCN (porcupine O-acyltransferase)
- TFE3 (transcription factor binding to IGHM enhancer 3)
- CSF1 (colony stimulating factor 1)
- CREB3L1 (cAMP responsive element binding protein 3 like 1)
- NPPB (natriuretic peptide B)
- ATP1A3 (ATPase Na+/K+ transporting subunit alpha 3)
- GNGT2 (G protein subunit gamma transducin 2)
- SEMA7A (semaphorin 7A (JohnMiltonHagen blood group))
- PSG2 (pregnancy specific beta-1-glycoprotein 2)
- DAW1 (dynein assembly factor with WD repeats 1)
- MAP2K2 (mitogen-activated protein kinase kinase 2)
- PSG5 (pregnancy specific beta-1-glycoprotein 5)
- ADGRF5 (adhesion G protein-coupled receptor F5)
- SLCO1B1 (solute carrier organic anion transporter family member 1B1)
- PSG9 (pregnancy specific beta-1-glycoprotein 9)
- DPP9 (dipeptidyl peptidase 9)
- CAVIN2 (caveolae associated protein 2)
- OSR1 (odd-skipped related transcription factor 1)
- PSG1 (pregnancy specific beta-1-glycoprotein 1)
- KIRREL3 (kirre like nephrin family adhesion molecule 3)
- SFTA1P (surfactant associated 1, lncRNA)
- C4BPB (complement component 4 binding protein beta)
- PSG4 (pregnancy specific beta-1-glycoprotein 4)
- FLG (filaggrin)
- PSG3 (pregnancy specific beta-1-glycoprotein 3)
- BMPER (BMP binding endothelial regulator)
- ROBO4 (roundabout guidance receptor 4)
- AOX1 (aldehyde oxidase 1)
- NHERF2 (NHERF family PDZ scaffold protein 2)
- CCBE1 (collagen and calcium binding EGF domains 1)
- FBLN7 (fibulin 7)

Set: CALU1 LUNG
